ATP-dependent diacylglycerol kinase activity
Aspergillus nidulans FGSC A4, Gene Ontology annotations

Catalysis of the reaction: a 1,2-diacyl-sn-glycerol + ATP = a 1,2-diacyl-sn-glycero-3-phosphate + ADP + H+.

Identifier: GO:0004143
Synonyms: diacylglycerol kinase activity (ATP)
Parent terms: is a lipid kinase activity; is a phosphotransferase activity, alcohol group as acceptor
Aspect: molecular function
Evidence codes: IEA electronic annotation

Genes annotated directly (1):
- ANIA_03177 (diacylglycerol kinase): enables, IEA
